Organism: Candida parapsilosis CDC317
Source: Gene Ontology annotations
Aspect: biological process
Evidence codes: IEA electronic annotation

Genes annotated directly: acts upstream of or within, IEA (6):
CDC15, CDC24, CDC5, CMP1, RGD1, TEM1

GO term: positive regulation of mitotic division septum assembly
Any process that activates or increases the frequency, rate or extent of mitotic division septum formation. Division septum formation is the assembly and arrangement of a septum that spans the plasma membrane interface between progeny cells following cytokinesis.
Identifier: GO:0140281
Synonyms: activation of division septum formation involved in mitotic cell cycle; activation of formation of division septum involved in mitotic cell cycle; activation of mitotic division septum assembly; activation of septin assembly and septum biosynthesis involved in mitotic cell cycle; activation of septin assembly and septum formation involved in mitotic cell cycle; positive regulation of division septum formation involved in mitotic cell cycle
Parent terms: is a positive regulation of division septum assembly; is a regulation of mitotic division septum assembly; is a positive regulation of mitotic cytokinetic process
Regulates: positively regulates mitotic division septum assembly
